Organism: Homo sapiens
Source: Probes & Drugs

Targets (6):
- ALOX15 (arachidonate 15-lipoxygenase): biochemical pActivity 5.0
- FFP: biochemical pActivity 4.3
- ALDH1A1 (aldehyde dehydrogenase 1 family member A1): biochemical pActivity 4.6
- HSD17B10 (hydroxysteroid 17-beta dehydrogenase 10): biochemical pActivity 4.5
- HPGD (15-hydroxyprostaglandin dehydrogenase): biochemical pActivity 4.55
- PTPN11 (protein tyrosine phosphatase non-receptor type 11): biochemical pActivity 4.7

Compound: WAY-345896
